Organism: Homo sapiens
Source: Enrichr library BioPlex 2017
Set type: proteins that physically interact with the named protein or belong to its complex
Resource: http://bioplex.hms.harvard.edu/

Genes (18):
ALOX5, ATP6V1G3, AURKA, CDO1, CSNK1E, DNAJC10, ENSA, HOOK3, MED18, MRPL38, NTAQ1, RHPN1, ZNF263, ZNF408, ZNF414, ZNF669, ZNF684, ZSCAN31

Gene list: MTMR4
